Organism: Homo sapiens
Source: Rat Genome Database disease ontology annotations
Evidence codes: EXP inferred from experiment

Genes annotated directly (2):
- TGFB1 (transforming growth factor beta 1): EXP from CTD PMID:11594583
- TNFSF8 (TNF superfamily member 8): EXP from CTD PMID:11594583

Disease: Spontaneous Neoplasm Regression
Disappearance of a neoplasm or neoplastic state without the intervention of therapy.
Identifier: DOID:9002689
Synonyms: Spontaneous Neoplasm Remission
Parent terms: is a Neoplastic Processes
